proton-transporting two-sector ATPase complex, proton-transporting domain
Homo sapiens, Enrichr library Jensen COMPARTMENTS

Set type: proteins located in a subcellular compartment
Resource: http://compartments.jensenlab.org/

Genes (22):
- DMAC2L (distal membrane arm assembly component 2 like)
- ATP5ME (ATP synthase membrane subunit e)
- ATP6V0D2 (ATPase H+ transporting V0 subunit d2)
- ATP5PF (ATP synthase peripheral stalk subunit F6)
- MT-ATP6 (mitochondrially encoded ATP synthase 6)
- ATP6V0B (ATPase H+ transporting V0 subunit b)
- ATP5MC2 (ATP synthase membrane subunit c locus 2)
- MT-ATP8 (mitochondrially encoded ATP synthase 8)
- ATP5PD (ATP synthase peripheral stalk subunit d)
- ATP6V0D1 (ATPase H+ transporting V0 subunit d1)
- ATP6V0C (ATPase H+ transporting V0 subunit c)
- ATP5MC1 (ATP synthase membrane subunit c locus 1)
- ATP6V0A1 (ATPase H+ transporting V0 subunit a1)
- ATP5MGL (ATP synthase membrane subunit g like)
- ATP5MC3 (ATP synthase membrane subunit c locus 3)
- ATP5PB (ATP synthase peripheral stalk-membrane subunit b)
- ATP6V0A4 (ATPase H+ transporting V0 subunit a4)
- ATP6V0E2 (ATPase H+ transporting V0 subunit e2)
- ATP5MF (ATP synthase membrane subunit f)
- ATP5MG (ATP synthase membrane subunit g)
- TCIRG1 (T cell immune regulator 1, ATPase H+ transporting V0 subunit a3)
- ATP6V0A2 (ATPase H+ transporting V0 subunit a2)
